cerebrooculofacioskeletal syndrome 1
Homo sapiens, Rat Genome Database disease ontology annotations

A cerebrooculofacioskeletal syndrome that has material basis in homozygous or compound heterozygous mutation in the ERCC6 gene on chromosome 10q11.

Identifier: DOID:0080911
Synonyms: COFS1; Pena-Shokeir syndrome, type II
Parent terms: is a cerebrooculofacioskeletal syndrome
Evidence codes: EXP inferred from experiment; IAGP association of genotype and phenotype

Genes annotated directly (2):
- ERCC6 (ERCC excision repair 6, chromatin remodeling factor): EXP from CTD PMID:10739753; IAGP from ClinVar; IAGP from OMIM; 15 more
- ERCC2 (ERCC excision repair 2, TFIIH core complex helicase subunit): IAGP from ClinVar PMID:25741868
